# YH-13

Organism: Homo sapiens
Source: Enrichr library DepMap CRISPR GeneDependency CellLines 2023
Set type: genes whose CRISPR knockout reduces the fitness of a cancer cell line
Resource: https://depmap.org/

Genes (501):
CYFIP1 LSM12 GOLGA6B ARMC5 MTRF1L COX6C ATP5PO MRPL54 RPUSD4 RAB7A SCNM1 CIMAP3 TGFBR1 COG7 UBIAD1 CMIP RPL21 KIF15 RPL23A TM2D2 MTERF4 TRIM61 QRSL1 ZNFX1 PRKAR1A
ILK BIRC6 CHD8 STARD7 RPL41 MRPL48 FOXK1 LCE1B FAR2 BCAR3 DAXX LCE3A YTHDF2 SEC23A NCKAP1 KRTAP9-6 CNOT7 MRPL11 ITGB1 LCE2C DNAJB13 ZNF593 CDS2 FZR1 GRAP
RPS10 BLTP2 MED7 KRT8 PTK2 CEPT1 MRPL22 SNRPD3 CD276 KRTAP4-9 YWHAZ HEXIM1 BRAT1 UQCRB TADA2A PTPRC RPS2 H1-4 MRPS2 QRICH1 TRMT61A SOCS3 COX4I1 DIDO1 AASDHPPT
MRPL19 UNC50 RPL7L1 C1orf122 PUM1 RRN3 NAA38 KPNA4 ZNF468 LUC7L2 NDUFS1 SPTSSA TXNRD1 ITGAV C3orf38 AP1M1 NDUFV1 AUP1 EEF1A1 MRPL20 MRPS27 ATP5MG ARHGDIA UBE2S MXRA7
SMIM3 ACSL4 TEFM MRPL28 MRE11 EXT1 NDUFA2 MRPL13 EXT2 CPD RAPGEF1 TM2D1 PRKRIP1 MRPL12 COG4 SRRD GOT2 ECSIT NR2C2AP MT1G KRTAP21-1 COX8A ENO1 UFC1 STN1
UBE2J2 LAGE3 SNAI2 ATAD5 SURF4 MRPS7 TCERG1 MRPS18B KIF2C PDSS1 IKBKB RPSA NFRKB CPAMD8 VCF2 CHTF18 SEPSECS POLR1G UQCRQ HSD17B10 TRIO ACACA NUP58 B3GALT6 DARS2
FGFR1 HIGD2A CCDC12 ABI1 PSTK LRRC37A2 ODR4 ZFP36L1 SLC6A19 NDUFB4 ADAT3 TRMT6 TAF1D LARS2 WDR26 ZNF622 SUMO2 RPL6 POTEH PTTG1 HECTD1 VPS52 COA5 EIF5B UBA6
PTPN1 CCAR2 B3GAT3 YAP1 NDUFB1 COQ5 GAB1 SETD2 CHTF8 OTUD5 TBL1XR1 KRTAP10-9 LENG1 UTP14A INTS4 PARN BARD1 CNN2 DDX1 SLC35B2 UBE2H UBE2G2 NSMCE1 MRPS6 CNOT9
PNPLA6 MRPL47 OST4 SPRR1A HS2ST1 TERT NME2 ELF2 AARS2 MSL1 CNTROB RANBP1 USP17L10 MTG1 TMEM165 COX6B1 PITRM1 NDUFA9 AP1B1 CDC25A TRUB2 NSMCE2 SEC62 PRORP UBE2V1
EARS2 LEMD2 RNASEH2A INTS15 PLEKHM1 PKN2 RARS2 WWTR1 TIPARP MRPL16 NDUFA8 OR1E2 VCL PTCD1 ORC2 AURKAIP1 ZFX PRAMEF18 ARHGAP11A KIFBP KDM8 PDCL3 PTMS THRAP3 NOA1
SLC25A26 ETNK1 RNF31 CDIN1 AQP12B PCM1 SCYL1 DERL2 KIF2A FAF2 DCAKD GET4 COP1 KCTD10 RMND5A TM2D3 ELAVL1 ZSCAN20 UQCR11 MAEA PABIR1 STUB1 CITED4 JUN DET1
RPP25L DNLZ JAZF1 CRK MRPL58 MAP3K7 WDR70 ARPC5 WDR36 NUP35 CEP85 FOXO3B COX5B SETD5 NDUFA1 MAP2K7 MTIF2 DLGAP5 EXTL3 KHDC4 KRT33A SRRM2 SLC6A3 FURIN CDK6
MARCHF6 PYURF ARHGEF7 UNC45A MRPL40 HOXC9 EMC2 CERS2 FCGR1A CYC1 GGNBP2 NSUN4 MAP1LC3B WDR44 UBR5 AP1G1 ZZZ3 KRTAP5-3 EEFSEC ADAT2 WASF2 COMMD3 GOLGA6L6 VPS4A HUS1
CTAGE9 KATNB1 BMPR1A H1-2 RAB6A MRM2 DPH1 ITGB5 MRPL46 RHOA ATP13A1 ARID1A H2BC3 NDUFB8 USP17L13 SAMD4B ARMH3 SEPHS1 RB1CC1 CARD10 LMNA PCNX3 SMG1 H2AC7 MRPL23
NDUFA10 MARK2 TEAD3 ARHGAP1 FERMT2 LCE1F RFC1 TACC3 PAK2 RNASEK XRCC2 TWNK POLG TIGD1 WARS2 RAB1A ELMO2 NARS2 PARS2 DSCC1 TRMT10C YEATS2 ZC3H13 TRAPPC13 MSL3
GET1 GTSE1 VPS16 ARL1 SPRR1B RPL13A NPM1 MRPL24 ERCC6L RPL36A NDUFAF3 RPL35A MRPS35 PIK3R4 ZNF284 PRCC CAMLG NFYA ELOVL1 SLC12A7 EPN3 BRMS1 ISCA1 SOWAHC VPS45
ARHGAP27 EIF1AY MRPS25 LDLR ANKRD11 UBE2A NDUFS2 PNISR POT1 CCDC144A RAB35 DDA1 PRDM10 KRAS FOSL1 MTFMT VPS54 SFTA2 CNIH4 SAR1A AMY2A UBA5 HNRNPA1 HSP90AA1 TULP4
ATP2C1 GNB2 UFM1 VEZF1 ANKRD36 CSH2 CIRSR CDC42EP2 NDUFA6 ATP5ME IKBKG TPRKB NDUFAF7 MET RELA GNL1 RPL15 EXO1 GCN1 CARM1 ST13 SPCS1 YJEFN3 PSMD10 UBALD2
E2F3 CTDNEP1 POM121 RTRAF BNIP2 WAPL MT2A MRPL14 MCMBP LLPH MAPRE1 MRPS15 SLMAP INTS14 EPOP DHX30 SSBP3 DLG5 CD177 RNASEH2C PRRC2A ANKRD49 RBBP7 GFM2 EXTL2
CHD1 BCS1L MGAT1 MRPL17 WASHC3 BCL10 TSFM CBX1 ERCC4 OR1D5 ZNF730 UBC FOXRED1 PI4KB EMC1 CDC25B FGFR1OP2 ARID4B COXFA4 MOG TLN1 TUFM KIF18B UFL1 ARPC2
COG2
